microRNA set: developmental growth (GO:0048589)
Species: Rattus norvegicus
Database: miEAA, GO Annotations indirect mature

microRNAs (7):
rno-miR-1-3p, rno-miR-133a-5p, rno-miR-146a-5p, rno-miR-15b-5p, rno-miR-16-5p, rno-miR-29a-3p, rno-miR-34a-5p
